Factor: JUNB (JunB proto-oncogene, AP-1 transcription factor subunit) (part 6 of 6)
Species: Homo sapiens
Database: GTRD 20.06
Method: at least one ChIP-seq meta-cluster of the factor in the promoter, -1000 to +100 bp from the transcription start site

Bound genes, continued:
CCNO RUVBL2 AIG1 NDUFAB1 EHMT1 ENSG00000228737 DARS1-AS1 RN7SKP222 AL121890.5 LOC124900221 NLRP1 ITGB4 ZMYND12 TREX2 KPNA2P1 EEF2 ACTBL2 NPTN C11orf97 RAB31 ZNF317 RHPN1-AS1 TSPAN5 DGUOK-AS1 AC006159.1
NDUFAF7 CRIP2 PDXK SPRYD4 ENSG00000167774 MIR3662 FAN1 BAMBI ENSG00000228404 C12orf75-AS1 LYLDT1 LEKR1 NOB1 PRKCSH G6PC3 ENSG00000234282 GPR108 RNF7 SMARCE1 AC009093.2 ENSG00000279981 EML2-AS1 NKPD1 NBR2 LINC00664
MIR212 AZGP1 LINC02542 TMEM139 CRTAM EYA3 GPNMB RAI2 AP3D1 AC108142.1 KCNAB2 CCNC SPHK2 GFY FOXK1 DPY19L1 AC020743.2 ABHD14B TNPO3 Z99572.1 DDX47 LINC01504 ATP6V1G3 MAOA MARCHF3
RNVU1-15 EBP BRMS1L GATA2 SPRYD3 RHOT1 LINC00261 AC018521.2 IL21R LINC00922 IFRD2 RCN3 NDUFB10 TMEM63A CETN3 TPT1 RN7SL124P DUSP18 ZZZ3 EGLN2 STARD10 ENSG00000239985 AC005606.2 VDAC2 TBC1D10A
PIK3R4 USP19 ENSG00000270269 EPHA4 VCF1 MDP1 ENSG00000283270 SLC25A42 VDAC1 KRTAP4-11 MYO1B-AS1 GIPC1 ENSG00000224467 PWP1 SLC35F6 IRS2 CENPU PXT1 EIF4A1 ZNF169 AMPD2 SERPINB7 ENSG00000272888 RN7SKP188 AL392172.1
CSNK2A1 WDR5B-DT LINC02984 RAET1G WWP2 VPS9D1 PHB2 ENSG00000278217 PLAUR FEN1 HEXIM1 UBE2H AL355112.1 GTF2I MAF1 GLIS3 MORN4 DNAJC28 MISFA LINC01460 ZNF592 CFAP96 ZNF227 STIP1 MAPK13
UQCRC1 ADORA1 AL121583.1 IFNAR1 ABCD3 CELA2A RNU6-883P TEX15 FRA10AC1 ANKRD20A11P FAM169BP MDS2 HIVEP2 C15orf40 PITX1-AS1 GHITM ENSG00000279708 FGFRL1 ENSG00000257135 ENSG00000226074 AC130343.2 ENSG00000280852 SH3YL1 VAMP2 ENSG00000186184
FARP2 HLA-DMB TRAV13-2 AL929288.1 SLAIN1 CD109-AS1 SLC12A8 SVIL GRK3 LINC01748 SYCE2 NUP42 ZNF281 KAT6A MTRF1L AP001025.1 PARN MARCHF8 ENSG00000258186 ENSG00000251521 SLC35A5 CCDC18 COPS9 EPS15L1 TNK2
GSPT1 C12orf75 ENSG00000250129 ENSG00000228327 TOR4A UBE2T AP003064.2 MUL1 MIB2 ZNF702P IRF8 SLCO4A1-AS1 MDM2 ENSG00000236269 KIAA2012 ZNF749 WDR25 RNU6-20P ERCC6 AL031670.1 NCLN CNTN5 WASHC2C SHC2 ENSG00000234678
CFLAR MOCS2-DT TAPBP ENSG00000255010 BCL11B PITRM1-AS1 PMFBP1 PRELID3A ENSG00000223473 TXLNG SNORD37 PHTF1 EHBP1L1 ZNF407-AS1 CASP7 AC009486.1 USP54 TFPT AC107294.3 ARL5B ZNF615 AIFM1 SLC9A6 AC005342.1 ERCC4
RNU4-62P CKAP2 ENSG00000278962 RABGEF1 AC118658.1 MIR3199-1 PEX6 SCUBE1 DAP3 MIR193A LOC100421468 ENSG00000250727 ENSG00000130703 PITRM1 LOC124900256 GMNN ENTPD2 TRIM59-IFT80 AMZ2 LINC02870 PTS SHKBP1 ZNF302 SRP14 SRSF4
LINC01376 IFTAP SRPK2 ENSG00000214289 GNG2 ENSG00000233858 ARSL ANKUB1 RAB3IL1 NFKBIE CPAMD8 SNORD114-29 RNF125 YIF1B AC027763.2 GXYLT1 LINC00365 HNRNPL SERINC2 PRKAG1 MSRB1 IPPK COQ5 AC087500.2 CDC42BPA
AC005392.1 LINC00886 CDCA7L POLQ ENSG00000227790 ODAM SEMA6B ZRANB3 KERA MANEA UBASH3A CTIF RABL2B E4F1 ZSCAN25 HNRNPUL1 STAT5A ENSG00000228265 DHRS1 GYS1 AC079313.2 ENSG00000283515 TENT5B TTI2 ENSG00000249345
NUP155 NCOA2 RNU6-1106P AK1 ZNF385C ENSG00000249950 AL355076.2 SMARCAD1 MAK16 CCDC192 USP2-AS1 POLR2F RNU6-89P MCM8 ENSG00000232855 CIRBP RGS12 KIF2C FGL1 IVD NNT PAFAH1B2 GIMAP4 ENSG00000255254 TTC27
TAX1BP1-AS1 NFKB2 EIF3L PKD1L2 CPLANE1 IGHD3-16 IFI27L1 ATP1B3 MPC1 EIF3H CUL2 NPAT RNU12 STARD3 TRAPPC2 7SK AC244093.3 ZNF782 TRMU DCDC2B ANKRD10 TMEM125 PLCD4 AC006238.1 SYPL1P2
ABRAXAS2 RNU1-8P TM7SF2 KIAA0232 ENSG00000261067 MFAP3 SNHG20 CDK2AP2 TRBJ1-1 ZDHHC2 PALS1 FDXR RNGTT MIR3928 RIMOC1 MUCL1 RNU7-11P PRR12 SUCO ENSG00000249623 PARK7 SYBU GRM1 PACSIN1 ENSG00000237892
ENSG00000263709 LINC01215 HELZ2 STXBP2 ALKBH3-AS1 COL4A3 CADM3 DRD2 NRAS S100A14 TRAJ31 SART3 LOC105372143 ENSG00000198948 HCG27 UTP23 FIZ1 RLF CDCA8 DENND4A RPSA VPS35L LINC01914 SENP1 NOXO1
MYPN NFXL1 KRTCAP3 POFUT4 CHFR GSTCD RNA5SP18 TMPPE LDHBP1 WNT5A TNFSF10 NUDT18 ENSG00000258993 IPCEF1 LILRB4 PCOLCE-AS1 FABP6 ENSG00000242147 RN7SL38P TOX DHFR2 ENSG00000224157 AC025283.2 MEF2C AL591167.1
ENSG00000252719 SBSN MAB21L3 IBA57 SMPD4BP ECHS1 INO80E AC091979.2 ZBED6 ZSCAN5A CFAP74 RAD51AP1 AC245052.1 POLN AC012213.2 GBP5 CWF19L2 SGF29 DAW1 JKAMP RNA5SP333 ZFYVE27 MIR3125 ENSG00000224412 SIK3
RSF1 ENSG00000250159 AC087623.1 ZFP1 HDHD3 GTF3C1 ENSG00000139323 AHNAK2 IL15 ENSG00000264772 UXS1 PLAAT3 LBH ENSG00000250771 LINC00536 DOC2A VIM-AS1 YAF2 SNORD1B PAPPA ENSG00000260382 EXTL3 PSME4 NDUFA6-DT SRA1
TRIM33 AC012676.3 AC008662.2 PPIB STING1 SERPINE1 ATP13A4 H2AZ1 FOXJ3 TP53BP1 ENSG00000239453 AC080129.1 SEPTIN9-DT EHBP1 SEPTIN2 USP43 AL359706.1 TTLL1 ENSG00000279040 SH3BP2 ENSG00000279601 ATP13A3 ZNF219 ENO1 C13orf46
ITGA2B ENSG00000228236 RDM1 POLR1HASP RBBP8 CEP164P1 KIAA1328 PAPOLG ILDR2 HERC3 TOP3A HAUS4 CDC37L1-DT SBSPON MIR4520-2 FAM8A1 NMT2 ENSG00000227133 MIR4729 FAR1 LINC01126 ZFAND1 GTF2H3 ZNF37BP RPL23A
SHPK ABHD13 LINC01781 EDRF1-DT NBPF26 CRK SLC60A2 ATP6V0E1P1 MIR3119-1 WRNIP1 PRMT5-DT SLC26A6 BTN3A3 CDCA5 ZFP3 SRGN MTDH ENSG00000255439 ENSG00000275198 ENSG00000267699 STAG1 CHD8 OSBPL3 RNU6-566P TRGJP
HSD11B1 EBNA1BP2 MPZL2 ENSG00000224579 ZNF527 ENSG00000254708 BZW2 PRR5-ARHGAP8 ENSG00000212541 CSMD3 LOC100288416 FBXO33 MT-TQ LINC02410 GJB2 CA11 TMF1 GGA2 ENSG00000273015 THYN1 RPLP0P10 RNU6-928P RPS3AP49 CBFA2T2 MOB4
NUTM2B-AS1 TMEM50B KLLN MOSPD2 OR56B3P SLC24A1 BEX4 TNFRSF10B-AS1 ENSG00000223928 LINC00304 TCF4-AS1 ENSG00000253819 PTX3 APOL2 RNF43 MATK WDPCP APBA1 RNF168 LAMB2 RN7SL299P ENSG00000227959 GTF3C2-AS2 GDF9 HOXC-AS1
NDRG2 GBA1LP ENSG00000224897 SLMAP PNPLA1 TCAIM ENSG00000248794 TENT5C PHF20L1 LOC101929269 MMP1 LOC124900291 COL7A1 LINC02753 MIR4512 ENSG00000234813 TGS1 LOC124900285 SIRT2 AL442128.2 RBM27 MID1IP1 TUBA1A RPH3AL CETN3-AS1
PTDSS2 PRDX2 OR6U2P CDK8 FOS AC107027.3 KHNYN PIGQ RNVU1-4 C9orf163 JMJD4 MIR4645 SLC46A1 CDS2 POM121 AL358933.1 PSME1 LINC02202 HLA-G TDG CIAO3 ENSG00000224493 TOM1 AL355581.1 IL33R
CXCL10 DOK6 ARL15 RPL8P4 MROH7-TTC4 IMPDH1 CERCAM TPM3P9 ATP13A5 MAGI3 GUF1 MYO16 CCN3 AL160408.2 LMO2 ATRN USP14 LOC124906013 RSL1D1 LOC124900399 ZNF831 ZBTB16 AL691403.2 ENSG00000261595 SMIM5
RPS14P6 SNRPA1-DT PPRC1 COX10 POLD1 TUBAP2 RINL AP3S2 RFWD3 MRPS5 DUS3L DIS3L LINC00574 SYNE1-AS1 BRD7P5 PSAT1 LOC101928924 SLC38A10 TRIM56 KCNG3 AC079790.1 ENSG00000228288 DNTTIP1 PLA2G4D ENSG00000268061
SLC27A3 ACOD1 LOC105370532 ENSG00000214593 SNORD73A NDUFA2 ATP23 HDDC3 PIP4K2B EXOSC10 FBXL2 ENSG00000255606 ENSG00000225530 AC092120.1 DNASE1 ZNF165 ENSG00000223799 NR6A1 CLSTN3 RNU1-2 CHST14 RPA1 TULP4 THTPA ACTR10
IRF6 SNORA50C AC012313.9 BUB3 ACOT8 C19orf48P FCF1 AURKA MIR4733HG QPCT HINT1 MIR3649 UBE2S DDAH1 ENSG00000215486 GCNT2P1 MED28-DT ITGBL1 ENSG00000260657 ZNF606 CEP290 BTN1A1 PUM1 ENSG00000258552 PDCL3P6
TRAJ10 SPMIP4 PSIP1 Z99943.1 NFATC2IP LPAL2 CSNK1G3 SERPINB1 ENSG00000267001 AC044784.1 CAP1 ENSG00000204060 PDGFRA CDH1 ENSG00000279901 ZBTB1 LRRC63 MBLAC2 WDR31 ENSG00000253590 AC022706.1 FAM86HP EPSTI1 AKR1B15 CNOT7
AC117394.2 RNU4-14P ENSG00000269181 GGH METTL9 NEPRO-AS1 SNORD96A EIF2B1 ZP3RP LOC100421343 RNU6-266P SP140L SLC44A1 CSTF1 VPS16 MTTP TRIM40 RAD23A ARL16 ENSG00000265257 UBXN10 COLGALT2 PPP6C ZNF708 ARHGEF38-IT1
MIR3677 ENSG00000273712 ATXN2-AS AC007403.1 AC009137.1 CRABP2 AC093843.1 F3 CRYBG1 NAA16 ENSG00000280344 C2orf78 RTCB STRC ABHD15 BBS7 ZZEF1 LSM3 PFKFB3-AS1 MAPK10 ABCA4 SLC25A10 SESN1 S100A2 PDLIM4
UFD1-AS1 ENSG00000262481 SLAMF1 ARHGDIA ERLIN2 SPIDR ENSG00000229559 CAMK2B NR0B2 DDX52 RNU6-845P TFAP2D DCXR-DT NME9 FGF22 FKBP14 MTND5P18 HMG20B CYP4A11 MIR4435-2 AC084018.1 ELP5 RANBP1 SLC36A1 IMP3
TBC1D13 HYAL2 UFSP2 BBS2 CSAD RPL7A CMAHP CHAF1A LINC02052 AC105020.5 GORAB ZNRF3-AS1 NUP58 ENSG00000255992 APOBEC3D ANKFN1 RBMX2 ENSG00000279482 SLC7A5 AC113418.1 ENSG00000240790 MIR548AJ1 LRATD2 KLK8 SPRING1
MAPRE3 AC013549.3 ENSG00000234509 DIAPH2-AS1 MAP1S REN SP140 ARMH4 CCR2 CMPK1P2 DPP9 CDON CNIH4 LBP ADGRB2 ISL1-DT RIC8A CTNNA3 ING5 MED8 DARS2 ENSG00000281855 LSS MIR7153 CNIH3
PLS3 AC023794.6 IL22RA1 POLR3A EGFLAM BLZF1 NAA50 TTC39B WWC1 NOL4L GPSM2 HSP90B1 DSCAML1 SERPINE3 EIF2AK3 PPP1R14C ALDH1A3-AS1 LOC100506405 AC005972.1 TNFAIP8 AC003988.1 UBE2K FTSJ1 CDK17 HLA-DOB
TRMT10C SH3BP5 PABPC1 RASAL3 ENSG00000214111 ARHGAP31 ZFPL1 LINC01179 POGLUT3 GTF2E2 TXN2 AL138963.4 GIMAP1-GIMAP5 CLDN4 GREB1 TUT1 TRIM68 LGALS3BP SDSL PLCE1-AS2 RIOX1 SNORD51 ADGRA3 FBXO22 CASP14
RGL2 RNA5SP410 DQX1 SHTN1 BTBD10P1 CDC42EP1 FXR2 RELL1 ABCD2 NOC4L SENP6 IER5 ENSG00000261691 TMEM238 HMGCR PDXP-DT RPL26P8 BLTP3A LOC100652758 DPPA3P9 SNRNP70 AC016957.2 ZBTB22 NAGLU TMEM127
RPL39L KAT8 TMEM52 ZKSCAN2 FCER2 LTBP4 IGF2BP2-AS1 OXSM CSTF3 CRBN ENSG00000268744 STK32C BLOC1S1 INO80 CNEP1R1 TMSB10 FABP4 ENSG00000255663 ENSG00000256464 NQO2 PRSS3 ENGASE MIR3913-1 RTCA MRPL49
ATP2C1 SSPN-AS1 HNRNPAB PSMG4 ARHGAP25 SWI5 RBSN STX16 MRPL27 AC010504.1 LARP4B-DT MTMR10 NABP1 MRE11 MRPL39 LINC01963 LCIIAR NECAB2 DENR LOC112268136 SLC2A9-AS1 THOC5 AP5Z1 B4GALT7 LINC02863
ENSG00000259747 C2CD2 IFNGR1 KLHL28 AL450327.1 TBC1D2B ENSG00000224547 ENSG00000219491 HMGB3 SLC35D1 ABHD14A CDYL-AS1 H4C5 RN7SKP13 DTNB BCAR3 ITPR1-DT SUN1 LRP3 XRCC5 CRY2 OPA1 ANKRD22 ACIN1 SNORD104
PIM1 BBOF1 DROSHA GARIN5B HIBCH DYNC1I2 QTRT2 IBTK ENSG00000258989 PSMG3-AS1 LOC105274304 ZSWIM6 POFUT3 RNU6-1291P SBK2 ENSG00000272662 TBL2 RNFT2 UBE2D1 ENSG00000261496 ENSG00000235494 LOC124903420 ENSG00000249249 CTNNBL1 RPL39P16
MYO1A ADAR GOLGA8A SYNJ1 DUSP28 UBE2I-AS1 OSR2 AL109914.1 ZCWPW1 MRPS21 KHDRBS3 NLRX1 NOL11 DKK1 TIMM22 GTF2A1-AS1 SUN2 ENSG00000251161 SNORC POU2AF1 ENSG00000258999 TACR1-AS1 SYNPO ESYT3 TIGIT
RARS1 ENSG00000262703 ORC1 ENSG00000230021 ZNHIT2 KRT4 ODF2 ANKIB1 LINC02018 ENSG00000217404 ENSG00000156273 ELP1 ZNF623 TECPR1 DTNBP1 ABL1 AC010487.3 HCFC1 H2AC7 CD5 AJ003147.2 PEA15 FBXO48 ENSG00000230955 TNKS2
DHRS9 ADRA1B FAM167A MFSD12 RPL8P5 AL355297.2 PTGES3 ENSG00000243864 PFDN2 MYH9 LMO7-AS1 ENSG00000246982 LOC101928008 TLCD1 ENSG00000152926 MRPS24 NFIA AKAP9 NUDT15 ENSG00000256640 KCNIP1-AS1 PIGA SALL4 SCLT1 PARVG
MON2 CTF1 PRRC2C LINC02524 EMC3 DNAJC19 MAN2A2 TAB1 SLAMF9 ENSG00000224372 PEMT NADK AMH ZNF202 AKAP8L SHH ENSG00000259003 MIR7159 MILIP ENSG00000227097 ITLN2 KPNA6 MFF FBXO2 ANK3
KHDC4 ENSG00000243538 MRPL42 ATM AP001437.1 TRAJ23 OR4C4P SLC39A13-AS1 MCM6 ENSG00000235549 CDKN2AIP ARMH3 ENSG00000274322 PRR4 PROSER1 SDHAF1 AC092279.1 FAM3D CASS4 TRMT2A TMCC2 EPPK1 ENSG00000273004 LOC105371062 RAB4B
SFTPD MFSD11 LRRN4 TSPOAP1-AS1 ENSG00000242136 DLX4 MYB ONECUT2 RNU6-782P LINC00158 SDC3 ENSG00000215380 RNVU1-1 MIR3198-1 OGDH FKBP3 AL031056.1 ENSG00000227925 DLGAP4 RN7SL172P ATF7IP ENSG00000263934 LAT TLE3 LTB4R2
MFHAS1 HPCAL4 MIR3165 ENSG00000234967 AC004053.1 FAAP100 ENSG00000258325 LOC105375826 AASDH MTCO2P12 MROH1 ANKLE2 ENSG00000256966 GTSE1-DT AC078883.2 RWDD2A C17orf58 IL18R1 ETS2 TXN LYNX1 CARD19 BCL2L1 SCNN1D FUBP1
XRCC6 LRRC23 MATN1 PTPRM SH2D3A ZNF582-DT NLK SOD1 LINC01704 GRSF1 XBP1 COL14A1 SCAND3 ENSG00000250330 KLHL27 NEURL4 IST1 TP53TG5 LINC00656 AL158152.2 ENSG00000279144 ENSG00000279161 ENSG00000269460 AL392086.1 MYBPHL
RAB15 SIAH2 ZFAND4 MINDY3 PURA TDRD3 CCR5AS U47924.2 EMX2OS RNU6-1245P MCRIP2 AC074344.2 AC138123.1 TEX9 TMEM39B MIR3141 DENND5A NUFIP2 ANKRD50 TICRR ACTR3 RAET1E CFLAR-AS1 SULT6B1 ENSG00000262097
DORIP1 AL365356.4 NEIL3 AARSD1 ENSG00000213160 ENSG00000269476 SNRPB2P1 MRTFA AC093916.1 CCDC146 CPOX TRAPPC1 EIF4A2 THUMPD1 MVK AC021188.1 ACSL3 ENSG00000259416 FAM117B ZNF252P-AS1 ENSG00000233806 IL40 KLF4 TMED2 TIPRL
JPH2 LGALS8-AS1 LINC00504 LINC01115 CHD1L MT-TA POGLUT1 MIR188 TRAFD1 TPR DRC8 MED26 AP006748.1 ZBTB5 MED13L IFT70B RN7SL525P ADIPOR2 SYNC RNU6-1039P MGME1 AC073530.1 H4C16 RTL10 LINC00993
CCDC137 BHLHE40 CTDSP1 ENSG00000278866 LOC124904580 ENSG00000280426 FYTTD1 MITD1 TMA7B NR4A2 LINC02026 APEX1 APBB2 DCAF8 TXNDC5 TIMP1 MON1A LOC105370792 COL16A1 CLCC1 FAM89A SRP68 RWDD4 SPON2 RFX1
LGALS4 MT-TY SQOR FLAD1 ENSG00000176700 INTU ENSG00000259039 TNFRSF10A LINC02145 CCDC70 EXOC3L4 ENSG00000141858 MCM10 ENSG00000279992 GCA ALG1L10P NONO TEMN3-AS1 AKT1S1 ASPM NCK1-DT TMED7-TICAM2 C16orf46-AS1 SDHAF4 LMF2
ZNF432 POLD4 ZNF57 RPL9P24 CYP3A43 ENSG00000261886 KYAT1 ENSG00000256073 SMO AC034102.3 H4C1 CD320 AC244250.1 DENND10 MYO3B PAN2 TMEM237 AKAP6 MIR5696 INTS15 ACKR3 LIPG PDIA5 ENSG00000264860 ANK1
IL4I1 ADGRG3 ENSG00000229097 ENSG00000267676 ELF1 ANAPC1 GYG2P2 RFX6 AARS1 RBM14 ST3GAL1 GNA12 SYNRG ENSG00000217488 MICU3 DNAL1 TMEM115 KNTC1 TRBV12-2 OR13G1 NPAS1 IFT20 AC022509.3 AC092139.1 BRME1
THSD4 ADPGK COPS7B ENSG00000255159 ERG28 CRYM SRD5A3-AS1 ENSG00000223485 ENSG00000271918 PLEKHG1 UBXN7-AS1 EARS2 OR2U1P GZMM ENTREP1 AL034428.1 MIR1267 YBX1 MIR532 RBFA HEPHL1 ENSG00000272195 ENSG00000253720 PLG RGL4
UTP4 TMEM234 CDK4 PLK1 VPS26B ENSG00000229407 ENSG00000259088 VIPAS39 PCDHB13 UCP2 ENSG00000223734 YIPF3 RNU2-17P HLTF-AS1 CLNK PAK2 ENSG00000271380 AL157786.1 ENSG00000229167 HMGB1P50 ENSG00000256206 NPIPB2 ENSG00000238058 ENSG00000245904 ENSG00000237499
RNASEH2A RHOBTB2 MIR4510 TENT2 MT-ND5 SLA UBE2FP3 ENSG00000227036 PCNX2 AP1S3 RSAD1 OR2AK2 REPS1 MFAP1 ENSG00000230201 IL17RC AL137078.2 RAB7A ENSG00000249262 SESN2 STAMBP BAHD1 SDCBP2-AS1 ENSG00000271343 DKKL1
SMARCC1 SVOP ABL2 ZDHHC20 MRPS22 ZNF207 JOSD2 MIR378H MARCO ENSG00000241690 HEBP2 LINC01960 ENSG00000266929 COXFA4L2 LINC01485 CUX1 EGR1 PKM ENSG00000223884 AC116025.2 BICRA TPM3 BICRAL PPP2CB PDLIM1
IFT88 ENSG00000280365 KLHL21 ENSG00000215447 ZSWIM4 UFL1 RPRD2 PTP4A1 SNAPC4 HTR7P1 ZNF587B ARL17A F11R SETDB1 GEMIN6 ROCK2 IFIT1 C1QBP USP49 ENSG00000248639 TM4SF4 APELA ENSG00000188086 BRD3OS ARHGEF6
SPATS2 ENSG00000280277 PALS2 THAP9-AS1 CACNA1H ETS1-AS1 AC010201.1 KCNK10 RPL23AP6 GLRX5 SEZ6 BTBD2 KLHL6 AL357127.1 USP24 STX3 CYP1D1P FAM151B-DT DIXDC1 TUBA1C ENSG00000282682 OR1X1P AP001269.4 PDGFC GRIA3
TNRC18 ADAMTS9 ZSCAN12 APH1A PCBP1 TUBGCP3 HCCS COL13A1 AC106037.3 H3C12 DYNLL1 ENSG00000226580 GRAMD4 SAP30BP EFNA1 ENSG00000281162 THBS2 SMIM20 DBF4 ENSG00000230612 AL390728.5 ENSG00000271727 RNA5SP63 RNU1-33P ENSG00000241907
TNNT1 ZFP91 MAPKAPK3 DELE1 BBLN WWOX ENSG00000273106 RBAK NR2C2 MIR211 AP000769.2 AC006159.2 RHOG PRSS3P1 CTSE WDR81 TSGA10 NCF2 FGFR1OP2 ZHX1-C8orf76 UBR4 SNORA78 ARRDC2 ZNF585A SLIT2
LOC124903956 PGDP1 IL13RA1 ENSG00000237747 LCMT1 UBQLN4 AC005828.3 HLA-E MYBL1 ENSG00000221879 KIF18B H2BC14 MIR6781 ENSG00000254890 SLFNL1-AS1 GRPEL2 COQ8A ENSG00000226213 SRRM2-AS1 RNVU1-26 ENSG00000260899 ABCC4 RAD17 CD86 ZNF613
MRPL53 ACTG1 ENSG00000256982 RNF111 SCUBE1-AS1 RERGL IRF2BP2 ENSG00000220378 CCL3 RFC3 SLC7A8 P2RY6 STK16 TMEM150A WASHC2FP MCCC1 PRMT5 ENSG00000256128 ENSG00000233438 SUSD4 AC022509.4 TMEM138 GFM1 NETO2 NRN1
SPCS1 DPH6 SNAI1 ATP5MGP3 ENSG00000254780 LINC00881 AC007731.3 KAT2A METTL13 AC026785.3 VPS13B-DT ELOA-AS1 AC100793.2 HIVEP3 AC090559.2 AC108752.1 CRYBG2 NLGN4Y-AS1 MTND1P31 TMEM129 CEP170B URB2 ENTR1 KIF23 CCR1
RNF213 LRRC2-AS1 RNU6-1093P ENSG00000213871 ENSG00000256028 ENSG00000279235 FUOM WDR36 VPS45 KANK2 GPR18 PTHLH AK7 HLA-DPB1 ZBED5 LOC105370047 AF127936.1 ENSG00000251015 GMDS ENSG00000260927 SBNO2 DSCR9 ATG14 BCL2L2 MSL2
ENSG00000227835 XPO1 RPL36P10 LRRC15 HNRNPLL AL357078.1 SREK1IP1 ATP6V1G1 NCAPD3 HOXB7 ZNF22-AS1 PFAS AC074044.1 DGUOK ENSG00000261071 CLBA1 AC018541.1 ENSG00000238141 FBXW11 SHLD3 SNX13 RPS8 HNRNPH2 TRUB2 ENSG00000267858
NTRK1 VAMP4 DDIT3 PRKY AP002433.1 GPR161 SLFN12 LTK SRP54 SLITRK6 CEBPZ GPANK1 BET1L AL355303.1 ENSG00000215790 MIR300 INHBE MIR548H3 AP005329.3 HTATIP2 TTC9C ACVR1B ZNF587 GHR AC013565.3
CCN5 ENSG00000272104 TTC12-DT HTR2A HBEGF ENSG00000255427 MKKS PIP4P1 OCIAD2 ZDHHC7 LOC388282 MLF2 OPRL1 ENSG00000267395 MCM3AP PSENEN LSM4 ENSG00000230555 DDX39B ALDH7A1 NT5C KRTAP2-4 FAM234A ST8SIA6-AS1 ENSG00000279447
RAD51B CHEK1 CT75 MOCS2 ZNF582 EME1 LRFN4 PRKAR2B SPATA2 LINC02742 PDE7A ADRM1 MTOR NANOG ECE1-AS1 SPINT1-AS1 ENSG00000246250 FADD PPP1R42 ENSG00000177803 ENSG00000250061 ERCC6L2-AS1 SMCR8 DCN ENSG00000202360
DHX16 ENSG00000235361 KLHL32 DENND4C ABAT ABITRAM AL360169.1 PRUNE1 CIMAP1C AMANZI ENSG00000217801 FAM86B2 RNU6-1177P MALT1 KANK1-AS1 BFSP1 CARMIL1 PRDM10-DT SLC17A5 LINC00857 MAP1LC3B2 RPL21P27 ESAM ENSG00000252409 RNA5SP320
AC010198.1 ENSG00000266904 SLC25A27 OR1N1 RPL36A-HNRNPH2 RNF39 FGF5 STK11IP MYPOP ENSG00000203321 PSMC5 ENSG00000228293 PFKFB3 RNU6-643P LARP1 STX17 AC020910.5 PPP3CA-DT RGS10 APOO EMP2 NDST2 LOC124900305 ENSG00000232298 ENSG00000221514
PUS7 RNA5SP94 PREP AC007029.1 WEE2-AS1 ENSG00000217495 ENSG00000261002 GNE CKAP2L STT3A-AS1 ENSG00000268643 ZNF396 RNU6-728P NRXN3 TMBIM4 UCKL1 ENSG00000227436 AL139412.1 TATDN1 NOTCH2NLA SLC38A2-AS1 ING1 ENSG00000255790 OXNAD1 TVP23C
CXXC5 RRAGC TRGV2 DNTTIP2 DDR1 COG8 ALS2 ZNF77 GOT1 PARP12 FAM216A CCDC28A AC099681.3 HELZ RAET1K KCTD7 COX8A LINC02902 TUBA4A BTG1 FGD6 EDN3 ENSG00000267022 MIR3124 GAPT
RRAS RFC5 OR10Z1 RPL7P29 CLIP2 PKN2 MIR1250 NUP37 NAALADL2 SLFN12L ANKHD1-EIF4EBP3 MIR1538 ENSG00000227671 TINAG TPRG1L CARD14 DUT AC027237.4 HMGB3P22 DENND3 SMIM35 AL451042.1 VPS13C PIK3R1 ENSG00000250600
ENSG00000248846 AP006621.4 AC026691.1 MED25 VEZF1 USH1G PANK2 PBK FAAH2 DGCR6L AL118556.1 MIR146B ENSG00000279691 ENSG00000279259 CNPPD1 ATAD3B NDUFA3 MAST1 MIR203A ANXA2R ADPRS CEBPB-AS1 ENSG00000229155 TRIM13 AP005137.2
ZBTB7C RFESD AC073321.1 ENSG00000225760 LCE3E MACIR ENSG00000279745 LINC01013 LOC100507562 DNAJC13 LOC100505942 CYTIP LINC02901 WDR91 CENPL LDAH CCDC43 VWA8-AS1 APPL1 SOX5-AS1 KMT5A RP1 ZBED2 CARD11 TMEM200B
ASNSD1 AC147067.1 SYAP1 EDEM2 TUSC1 XDH EFHB VRK2 HOXC10 ERLEC1 OSBPL11 ATP5ME ENSG00000237092 LINC01411 CD226 CTBP1 LOC105372988 LINC00200 SEPTIN11 AL731566.3 FKBP5 ENSG00000226853 ARHGAP11B-DT ZNF627 IPO7
DDX49 CIP2A POP4 KDM5D B4GALNT3 BYSL ALAS2 UCK2 GATA3-AS1 ENSG00000280163 ENSG00000272663 MIR580 DDB2 MIR9-3HG INPP5A SKP2 ARMCX4 AP000892.1 THAP7-AS1 INHBA USP6NL ENSG00000223899 AC112236.2 ENSG00000257065 WWC3
TRAJ17 ENSG00000257252 SOS1 NMNAT3 LINC02920 ENSG00000278952 ZFAS1 LINC00707 G3BP1 AC095057.2 SMNP BMP2K-DT PCSK4 WDFY1 POMZP3 AC005609.4 BBOX1 MYO7B ENSG00000216775 ZNF574 UBXN1 AC022146.2 ENSG00000231169 CCT6P1 DTYMK
ARVCF WASF2 ENSG00000262352 HIPK1 COG7 TRABD HILPDA C1orf159 RBM15B IZUMO4 GTF2H1 AL731571.1 LACTB2 TMEM171 LBR RPL35 ENSG00000275038 TOM1L2 AP1G2-AS1 DMPK GLG1 TMEM68 LOC105370024 MT-TF CCRL2
HTR4 XPA TMEM253 MAD2L1 UBE2I ZNF765 AC093283.1 MT-TP ENSG00000280161 PDE8A ENSG00000267002 PPP4R3A RALB DLGAP4-AS1 CSGALNACT2-DT CRTC2 SCAMP5 IQGAP2 BTG3 NOSTRIN CLCA4 B2M BLK CLASP1 HEXD
AL359397.1 LGR4 BRSK2 AC020656.2 PIK3R5 RESF1 MIR3131 AP002856.3 AL137224.1 TRPS1 CORO7-PAM16 MIR5194 ENSG00000181355 SH2B3 AC092925.1 TAF9 ENSG00000226652 AC016773.1 SLC27A4 ZNF83 ENSG00000277142 RPL31P38 KIF1B UPP1 ADGRG7
RER1 G3BP1P1 MT-TM LOC105379327 RNU6-1195P AC103843.1 NAV1 IL2 EIF4EBP2 ENSG00000259288 LPAR6 ENSG00000226912 PRAME HMGA1 SORBS3 EPHB4 ENSG00000279993 ZNF747-DT LINC01619 CORIN-AS1 HMGCS1 MTFR1 UBXN11 ARMC1 ENSG00000254854
FAM20B HSPB3 CFAP68 AC117386.2 ZNF366 RRN3 URI1 PIM3 SELENOI NFS1 PRSS16 GHET1 POLR3GL TBC1D17 N4BP3 ENSG00000281311 MKRN2OS CSNK1E ENSG00000254762 ENSG00000228791 ENSG00000271707 DHRS7B TNRC6A TNFSF4 FBXO44
ABCA7 GMPS BACC1 HECTD1 GTF2H4 CEP152 S100A6 AC022007.1 NME1-NME2 MEX3C CSTF3-DT AP002008.1 GALT MBTD1 FBXL15 TEDC1 FRG1BP FUS PTGER4 TRHDE RHOBTB3 AC068205.2 RNU6-122P CPEB4 TXNL4A
AL080276.2 RCAN2 CDC73 MLF1-DT KCNH5 GDAP2 ZNF254 SPOUT1 FANCA ENSG00000244039 CCDC136 LINC02321 SCFD2 ZBTB11 GBP4 ENSG00000237264 UBIAD1 LOC124900246 SLC2A13 FBXL19 OPN5 ZNF12 SORL1 DNAJC17 ARHGAP27
PSME3 CDH22 AC090409.1 RNF121 MIR3613 MAP3K10 SNX11 ENSG00000238224 ACAD11 ITFG1 EPB41L4A ALDH18A1 AKAP2 ZNF25 ENSG00000205488 AL136164.4 MRFAP1L1 ENSG00000255231 NDUFB2-AS1 NELL2 PDE2A TMEM170B TSG101 TREX1 MIR100HG
DDA1 SH3BP1 GABBR1 ENSG00000230216 RHCG RNU4-73P AC019349.1 UACA ZRANB2 VNN3P LINC01907 AWAT2 PAFAH2 LGI3 ADTRP PAEPP1 TMEM14A MIR3171 ENSG00000213601 N4BP1 DNAJC27-AS1 ENSG00000260608 ENSG00000227307 KCTD10 GLOD4
MAGED1 SPECC1 HTATSF1 ARHGEF2-AS2 N4BP2L2 AC093249.2 MDC1 UGT1A6 ANKRD46 LOC102724877 CIITA FBXO41 C3orf36 HPSE UAP1 PLSCR2 INO80B-WBP1 RPS15AP16 CCDC17 WDR87 IP6K1 AP001432.1 RN7SL600P DUS2 SCAND3-AS1
LINC01281 ZNF561 IFT57 RN7SL30P NCAPG2 DUS4L DGKE ENSG00000154874 RBM6 PRMT7 RAPGEF1 PRSS55 ENSG00000235088 ENSG00000137843 WSB2 IL15RA CDKN1A AC068134.2 LINC00968 C11orf24 ENSG00000267360 ENSG00000257512 LOC101929566 ENSG00000283010 CCN1
AL606534.1 MIRLET7I CNNM3 ENSG00000226659 CRACD ENSG00000269388 ENSG00000218180 SFPQ LINC01943 ZNF488 KEL COX19 SNRPB2 ZNF3 ENSG00000279322 AADAC SRR NXT2 TWF1 PROS1 CHEK2 ZFP42 TEFM TSSK3 AFAP1L1
SAP18P1 RN7SL346P AC009120.5 SLC37A4 RNU6-406P ENSG00000184220 RBKS STXBP4 RPS6P17 LOC101927143 ARG2 MRM3 AC051619.4 ZNF266 SNORA24 PRDM1 LINC00484 AVPI1 AGBL5-AS1 OR4D6 GADD45B ENSG00000265818 NADSYN1 OPN3 FH
SEPTIN9 PPT2-EGFL8 CCDC32 GPHRA LOC124900409 ENSG00000144455 TPX2 CYB561D1 AC104232.2 NIPAL1 LIMCH1 MYO5B CAMK2G FLT4 AC102945.1 CHCHD6 ITGA6 CERS4 RNU4-38P AC006483.2 ZNF44 MRPL12 TTC31 PDPR2P CENPV
AC104389.5 CSF2 TMEM109 THNSL2 AC026401.2 GTF3C4 USP7-AS1 ENSG00000149557 ENSG00000283411 CNR1 AC106791.2 NDUFA7 AC023137.1 C9 MYO19 ENSG00000259720 GSN-AS1 ENSG00000235013 ENSG00000255326 LINC02815 RNU4-41P UQCR10 GM2A ZNF704 ENSG00000224556
RPL15 TNFSF14 ENSG00000232739 LOC124906343 RPL36A LTV1 RN7SL692P C18orf32 AC015912.1 UQCRH ENSG00000259080 ENSG00000243193 STOML2 NFE2L2 GTF2IP12 AL691482.3 DHX33 RNU6ATAC11P BCL2A1 INSIG2 MIR584 METTL8 LLPH-DT TRAM2-AS1 C3AR1
TMEM186 ENOPH1 AL133410.1 ARID4B CCDC38 PPP1R3F EPG5 INPP5K CASP10 TOPORS AC062015.1 NT5DC2 FMN1 GRAMD1A CPT1B L3HYPDH FANCG TTC33 AC006213.2 GPAA1 BDKRB1 MCMBP THOC2 AC100861.2 LINC00645
ANKRD1 AGPAT2 ENSG00000251999 AL357500.1 RAB1A AL033381.2 MPP3 UBE2V2 FBXL13 ADSL ENSG00000229989 HAL ENSG00000272853 ANG ENSG00000240535 RIOK1 KAZN ZNF816 ENSG00000267519 MTMR9LP LOC101928107 SNAP23 RN7SL198P IQCK AC092159.3
AP003717.1 RUFY1 CTDNEP1 ENSG00000270753 TMEM229B ENSG00000261759 ENSG00000219375 SERTAD4 AC091820.2 SERP1 LOC124902178 SYT8 ERI1 SDCCAG8 ANPEP FASTKD3 LINC01152 RPL7P60 GSK3A ENSG00000250256 ARF5 GADD45G ENO1-AS1 ARPC1A KRCC1
CFAP20 FAM111B RNF145 GORASP2 TNFSF13B TSPAN8 XPNPEP2 ARHGAP21 CSNK1G1 ITGA2 AL353803.4 PKMYT1 SGMS2 PCID2 ENSG00000233975 CIDEC ENSG00000223669 LINC01069 STAB1 GALC TRIM69 C11orf52 IL12RB1 LOC124904695 REPIN1
RPLP1P3 ARL10 FGD4 FGFR1 MT-RNR1 XKR6 CCT5 ADH1C DENND5B-AS1 CLTCL1 ATAD3A PRKRIP1 RASSF2 COX20 PCAT7 ENSG00000258469 TRAF3 NUP214 H1-9P NAE1 LOC102723971 RNA5SP22 CLU HNF4G AP1G1
SCAT1 AC011483.1 SLC39A7 PPARGC1A AC005070.3 ADNP AL020996.1 MED21 EGFLAM-AS5 KLHDC8A BANK1 SKA3 TYW1 PDZD8 CASC17 MEF2D ZNF787 RBM11P1 RNF8 ADRA1A IQCN RAD51 LOC105373888 CDK15 ENSG00000248867
SYNJ2BP ENSG00000279863 ENSG00000267764 RPS15AP29 CNR2 CLK3 NKIRAS2 ENSG00000250564 TOMM6 RPUSD2 TRERF1 NEURL2 AL352984.1 G6PD LOC101927572 KY ENSG00000244479 NATD1 PNRC1 IK SLC39A9 TPRA1 MIR4679-2 SH3RF1 SLC4A2
FYB2 STAU2 RUNDC3B PRKACB B9D1 CACNA2D1 ODR4 BCKDHA OR4K5 CHRAC1 ARL6IP5 MIR4515 PROX1-AS1 CPLX2 MIR626 TMT1B AL121845.4 ABCG1 ATXN2L NRP2 ENSG00000181511 ENSG00000233020 SUOX MGC27382 AKR1A1
HHLA2 HYAL1 SLC8A3 FTX FANCE AC144450.1 IFIT2 PRG2 TP53 RHOB SLC25A53 HADH SNORD114-22 MIRLET7G TDP1 REXO1 ZSWIM5 MTX2 ZNF512 NBEAL2 PCGF6 ZNF148 CCT6P3 AC067930.1 CLDN19
POLR2F-AS1 KLC1 ARL6IP4 TTC9 SPATS2L CRYBB2P1 IGF2BP3 RASL11A RNASET2 MAU2 AL139142.1 EXOSC2 PFKFB4 RNU6-564P KIAA1217 ZNF841 HAGHL FBL PEX12 ENSG00000151067 RRAGD DISC1 SMIM12 ENSG00000273299 ZNF260
ENSG00000235408 SLC5A8 ENSG00000235910 LAMP1 B3GALNT2 BMPR1B ZNF821 PLPP1 TRAV8-4 TXNRD1-AS1 SLC2A5 ENSG00000226419 RPGRIP1L NUF2 AL162713.1 PHIP AC244517.11 MCPH1 ANKRD26 KLHL11 ENSG00000270069 ERO1A HYCC2 ENTPD6 ENSG00000255188
FAM174A-DT DNAJC6 ENSG00000201533 CCL3L3 FAM13A LOC124904983 B3GLCT LHX6 AL355075.3 AL034349.1 CCDC150 ALG9 ZNF271P NCSTN SLC18B1 TAP2 TTLL7 SLC25A25 SNHG15 FDXACB1 KRTAP12-5P RAPH1 ENSG00000258082 ENSG00000225975 ABCC11
NUP210
